sarcoplasm (GO:0016528)
Mus musculus, miEAA, GO Annotations indirect mature

microRNAs (26):
mmu-miR-1192 mmu-miR-129-5p mmu-miR-141-3p mmu-miR-149-5p mmu-miR-1843b-5p mmu-miR-200a-3p mmu-miR-223-3p mmu-miR-24-3p mmu-miR-301b-3p mmu-miR-3057-5p mmu-miR-3072-3p mmu-miR-30e-5p mmu-miR-340-5p mmu-miR-343 mmu-miR-3473d mmu-miR-384-3p mmu-miR-466l-3p mmu-miR-495-3p mmu-miR-541-5p mmu-miR-668-3p mmu-miR-674-5p mmu-miR-712-5p mmu-miR-743a-3p mmu-miR-743b-3p mmu-miR-758-3p
mmu-miR-7b-5p
